Organism: Homo sapiens
Source: DisGeNET, all sources
Class: Disease or Syndrome

Score 0.1 to 0.3 (1):
DYSF

Score below 0.1, mostly text-mined (29):
CAPN3, DMD, SGCG, ALB, ANXA2, AQP4, BGN, CA3, CAPN1, CKM, DCN, DES, EIF5A, FKTN, LMNA, SMAD3, MSN, PLAAT4, SMPD1, THBS1, CRISP2, TOR1AIP1, ANKRD2, SPZ1, TRIM63,
CTHRC1, EIF5AL1, PRSS55, ANO5

Disease: Dysferlinopathy
UMLS: C2931687
